GO term: procollagen galactosyltransferase activity
Species: Homo sapiens
Database: Gene Ontology annotations
Description: Catalysis of the reaction: UDP-galactose + procollagen 5-hydroxy-L-lysine = UDP + procollagen 5-(D-galactosyloxy)-L-lysine.
Identifier: GO:0050211
Parent terms: is a UDP-galactosyltransferase activity; is a catalytic activity, acting on a protein
Aspect: molecular function
Evidence codes: EXP inferred from experiment; IBA biological aspect of ancestor; IEA electronic annotation; IMP mutant phenotype; TAS traceable author statement

Genes annotated directly (3):
- COLGALT2 (collagen beta(1-O)galactosyltransferase 2): enables, TAS; IEA; IBA
- PLOD3 (procollagen-lysine,2-oxoglutarate 5-dioxygenase 3): enables, EXP PMID:12475640; IMP PMID:18298658; EXP PMID:18834968; EXP PMID:30089812; 2 more
- COLGALT1 (collagen beta(1-O)galactosyltransferase 1): enables, IMP PMID:27402836; TAS; IEA; IBA

Shown not to apply (1):
- CERCAM (cerebral endothelial cell adhesion molecule): enables, IBA
